Disease: complement component 4a deficiency
Species: Homo sapiens
Database: GenCC gene-disease validity submissions
Identifier: MONDO:0013721

Genes (1):
- C4A (complement C4A (Chido/Rodgers blood group)): moderate (autosomal recessive, Ambry Genetics); strong (autosomal recessive, Labcorp Genetics (formerly Invitae)) PMID:8473511 PMID:9796739
